Gene set: PMC6547541-13059 2019 1713 MOESM2 ESM.xlsx-PageRank UP-Unnamed 33
Species: Homo sapiens
Database: Enrichr library Rummagene signatures
Study: PMC6547541
Set type: gene sets mined from supplementary tables of open-access papers
Resource: https://rummagene.com/

Labelled up (35):
POLR2I, HSF2, PRKACA, TCF21, TLE2, NDUFA13, TEAD3, POU2F3, STK40, POLR1C, TWIST1, SERPINE2, RFX8, NPM1, RPS6KA5, SLIT3, HYAL2, SOX12, SRF, PSME1, TXK, TLR4, OSR2, TAGLN3, NKX2-2,
YBX1, USP2, NCK2, TSPYL2, NGF, TMSB4X, PHB2, PSMC2, HAX1, PRKD1
